# MYO9A

Organism: Homo sapiens
Source: miEAA, NPInter mature

microRNAs (5):
hsa-miR-149-3p, hsa-miR-328-3p, hsa-miR-371a-3p, hsa-miR-615-3p, hsa-miR-9-5p
